Gene set: Monocyte-derived 3 Misharin Et Al. 2017
Species: Homo sapiens
Database: Enrichr library MAGNET 2023
Set type: genes differentially expressed in disease samples or models against controls
Resource: https://magnet-winterlab.herokuapp.com/

Genes (1407):
MBTPS2 JAG1 POLR3GL AMFR DCAF8 HERPUD1 ACP3 TGFB3 HPGDS KRT8 NEURL2 WDR73 ADAMTSL4 LIMCH1 FBXO31 XPOT DAGLB PTK2 STAB1 PFKL CPNE2 PAQR3 MPDU1 SLC36A2 CXCL13
PCGF3 MMADHC SLC27A1 RMND5A TBC1D17 SDC1 ADCK5 LOX PLPP2 RPP30 PSMD12 FEM1B SASH1 RGS10 GALNT12 BUD23 TRNT1 NCS1 C1QC TXNDC16 MDGA1 IGFBP7 ORC6 FANCF NREP
ZFYVE19 SMARCD1 PTPRS GIPC1 TM9SF1 CYP2S1 GNA13 SMAGP DNASE1L1 MYH14 CCDC66 HYI ODF2L ACSL3 PKM CLN6 CD55 SLC17A5 RAG2 TCEAL9 SOX12 HHEX TUBB4A ISCA2 GRN
NLE1 SVBP RNF7 EMP1 IL21R PAFAH2 LINGO2 POGLUT3 ALAS2 GSTCD FXYD3 COPS8 ST18 PGF RASGRP3 GALNT7 FHL1 TUBE1 PSMD6 FBXW8 NUP93 PDP1 ANKRD40 AK1 CADM1
SSBP1 QKI CD276 ELOF1 DENND6A NDUFB9 P2RX7 SREK1IP1 COL14A1 CACNA1D FNBP1L ENDOD1 SNX4 PRMT6 SGTB STEAP3 BTRC PHETA1 ADAM9 PIANP MAGI1 TNIK TNIP3 GATM HSCB
ANKRD28 LRRC4C SKIL BCAS2 HGF DOHH SNX2 TNFRSF11A PIGZ TMEFF1 SLC39A8 NPAS1 WWC2 TBC1D22A SMCO4 PARK7 MAPRE2 PLAA PDLIM4 LPAR1 SLC37A2 ZBTB10 PEX13 LAG3 TMEM161A
BNIP2 RHOJ KIF26B RAB35 TSPAN18 MEMO1 SDHAF1 KCNN4 FLYWCH1 BACH2 MACROD2 SH3PXD2A GPC1 PDCD5 HHAT CCN1 TSKU RNF4 FMN1 NAA20 GNG12 IL10 SLIT2 ACSL4 MFSD8
CAMK2A GNA12 DENND2B NARS2 TMEM9 ASAH2 GKAP1 TOMM20 WDR46 CLSTN1 NUDT3 ERMAP CDR2 INSIG2 BRMS1 SYCP3 MCEE LYVE1 ARHGAP18 SMUG1 NID1 CD4 GPR84 MMP14 ANXA9
TRMT6 GSN GALK1 OPHN1 SUV39H1 IPO5 PTGIS EFCAB7 TPI1 PSMC1 ACTR1B SYT11 S100A16 LAMC2 KYAT1 TTC28 FABP7 ARHGAP35 PCOLCE CTBS SLC3A2 ZNF496 SFTPB RNASE4 TSPAN9
CEP72 RTKN2 ADCY6 RTL5 WIPI1 MGME1 ARMC8 HK2 ELOVL7 ANKS6 FSCN1 CCRL2 STAU1 EXOC5 BBS5 HOXB3 MTUS2 COL18A1 B3GALNT1 FAM149A ECSIT LRRC49 KCNAB2 TTYH3 CTSB
FASTKD4 TENM1 DDX20 PRADC1 CDH11 NACC2 TNC MDFIC ENTPD5 LAIR1 TARBP2 TUFT1 ENO1 SLC41A3 SYNC EYA4 AKT1 ATP5PO PDZRN3 STARD13 VCAM1 SIRAL2 EBAG9 IFT88 BST2
IL7R NIT2 CBX2 AMOTL1 FARSA CD72 SMIM10L1 SLC35F5 MAN1A2 SKP2 UBE2E2 GUSB PLXNA4 OTUB2 BRCC3 TMED9 PISD RAB23 LEFTY1 PTGS1 PLEKHA5 KARS1 SPRED2 COPS2 PSMD13
E2F5 HACD1 AGPAT5 ZC2HC1A MRPL3 RABGAP1 SERPINH1 TBCD WDR54 BRIX1 TCIRG1 PALLD GFRA2 NPY SMIM5 FKBP1A CAVIN1 TMEM222 RCN1 FSTL1 CISD3 MTTP CUX1 IL1R1 DRAP1
DGKZ RPAP2 HINT1 COA7 EGFR DCAF17 SH3D19 COX10 MRPL9 APOLD1 INO80C SMAD6 PF4 MGRN1 EFL1 KANK2 HIRIP3 ZMYND15 RAD23B BTBD3 RCCD1 NME6 MS4A7 ANAPC7 ACER2
FDFT1 UBR7 RASSF8 BMP2K TMX1 LTBP2 NUDT14 GALNT1 CCND1 COX8A RHOBTB2 SESN1 GLMN DDX19A ABI2 CD5L THOC3 SYNGR1 NBL1 CLU TTC39C MACO1 CCL22 CCDC47 ICE2
DPEP2 MYLK AEBP1 PUS7 VMA21 PEMT ENTPD1 ARRDC3 CHPF2 SPSB4 SLC43A2 GDF3 PHLDB1 CERK KIF19 IGF2R TMX4 PHLDB2 GPR107 CTNNA2 RRP15 DRAM2 PSMG1 TESK1 TPRA1
SMIM20 ABCA1 FRMD4B AGER SLC12A4 A4GALT FAM110A PIGW WDFY1 GALC SLC24A3 BLCAP LACC1 JAK3 MON2 SERINC1 EPN2 PLAU NUDT16 PRKACB SEMA6B SGCD LGR4 LAMC1 SGCZ
SLC45A4 DDR2 TULP3 NMD3 RAPGEF5 NT5DC1 PRR12 ZPBP LDHB MCFD2 MANBAL KLHL35 TRPM3 CCN2 GLT8D1 BMP1 BGN SNX5 GUF1 JTB PFDN4 RMDN2 UST GRHPR KCNG2
PHC1 FAM227B CHST14 UBE2Q2 SCAMP1 RTN4 USP37 ALG14 COL3A1 SSX2IP SH3RF1 GEMIN2 PTDSS2 SLC50A1 RCAN3 INTU SPART FUZ DHPS TOLLIP EXOSC2 FBXW9 ZC3H12C OCRL SMIM12
CACNB3 TSPAN3 THUMPD1 HEXB MAST4 ADRM1 XYLT2 ERF SPATA7 GOT1 IMMP2L EXOC6B PTPRK RHOT2 RAB3A NOTCH4 CCDC163 FTSJ1 ECM1 NPTN SLC6A8 TXNRD3 CHD1L FGD6 LTBP1
STXBP1 EPB41L3 GAS6 P3H1 CLCN6 DDX59 SPHK1 KRT7 VEZT ATP9B IKBIP LOXL2 TMCO4 GNB4 POFUT4 CHST2 TRIM2 TAGLN SPPL2B TMEM50A DPYS SMIM15 TMEM184A DUS2 UBE2M
SLC35D1 BICC1 SLC7A8 SCN1B TOMM40 MIF4GD EIF4A1 YKT6 P2RX4 CALD1 AP2S1 SPINK2 WWP2 BBS2 RPUSD2 MAGED2 MORN2 MRPS31 FTSJ3 PLA2G12A ALKBH1 CCDC106 TMEM123 NPEPL1 RFTN1
TNFSF8 ZFP90 NDUFC2 CCNH FEZ2 CPQ MEX3D HDAC3 ITGA9 MFSD1 CAPN5 GNG11 BASP1 CHMP6 SLC66A1 DENND1A F3 CLEC5A EMC9 COL6A1 ST6GAL1 NTPCR FLT4 URM1 HS2ST1
ORC1 ST6GALNAC4 LAMP1 ZDHHC4 SLC36A1 RHBDD3 ACBD6 NPC2 SDHB GFOD2 CD99L2 SERPINE2 MINDY1 GATC PIGT PPA1 JMJD4 OTUD1 NEDD4L LRG1 PARP1 PLPP7 PORCN EPB41L2 ITGAV
RPS6KC1 CDKL3 SLC25A51 CFP NRCAM COL6A3 SDR42E1 CDO1 DHRS9 NSUN3 KIF3A SEC14L1 KLC4 SLC26A11 KATNB1 PDGFB COL5A1 CCL8 ARHGAP22 SULT1A1 SUMF2 GNA11 CLYBL ADAM8 ESPL1
PITPNC1 GNG7 CTSL TCN2 RAB3GAP2 PARP12 CYP20A1 SLC38A6 MMP12 AKAP7 SDF4 DNAJC16 PCDH7 DAND5 PHLPP1 FGGY MTFR1L NDFIP1 DCSTAMP MTIF2 MAPK9 ATP2B4 NPHP1 METTL1 EAF1
ATP6V0C ORC2 SEMA7A IGF1 STOML1 NAB2 FGF2 DNAAF1 ASCL4 BRF2 BAG2 CCL17 TREM2 ANAPC15 EMP2 C1QA TUBB6 FADS1 SERPING1 PDXK SOX4 GADD45B ALDH1A1 SFRP1 USP30
TEN1 NPL CRLF2 DNAJC12 DNAJC13 SLC19A1 KCNJ10 TMEM203 RNF126 ZDHHC18 PARVB EMC8 TFE3 WDR5B LAMA2 RAB11FIP5 CIBAR1 SCOC CCSAP TNFSF13B MTRF1 NPLOC4 MCUR1 ATP8B1 CNEP1R1
GATAD1 IQSEC2 CTSH CHST3 FAM204A GHR STARD6 PCDH1 PES1 SSR4 DPYSL3 KLHL8 HDAC6 ITGA6 SLC26A1 VKORC1 PCYT1A LOXL1 PIGN SRGAP3 DNAJC18 GJA4 MRPS34 EFR3B TSPO
SLC30A4 MRPS28 SLIRP FST SLC20A2 NEGR1 ANKRD33B STX7 ENHO SGPP1 NDC1 ANPEP SNX8 HDDC3 DCN PROKR1 CDK18 LPCAT2 ZC3H8 LCTL CDC42EP4 NSUN2 TBC1D10A TSPAN4 RPS2
SPAG7 LPXN SLC22A4 CPEB3 ITGA5 PIP4P2 NCK2 MICALL2 AKTIP NMNAT3 KDM8 PTCHD1 NCKAP5 LLPH GCSH TMEM60 PSD3 MMS19 LRRC56 EIF4E FAM151B IGF2BP3 MYO10 NTMT1 RPS6KA4
RNF128 SETD3 DIS3L2 HMGB3 LMF2 PLEKHA1 ANKRD55 COL6A2 NPR1 DOK2 ERLEC1 NARS1 BCL7A COMP SRXN1 IGFBP5 FNIP2 NR1D1 ETV5 PXDN OSTM1 ZDHHC14 TMEM242 METTL22 UBXN11
MALSU1 MRPL23 LGALS9 LRRC28 EFTUD2 NUAK1 P2RY12 GRAMD1B RASA1 LAMB2 MTHFS GAR1 FBXL4 ZNHIT6 ARMC5 NT5C3B TEF NABP2 FAM20C DBP TUBA1C SLAMF7 CCR5 KATNAL1 DYNLT4
RGS12 HNMT ADAM33 PTPA APBB2 CCT6A SLC25A19 DPH1 CCDC127 KCNK6 COL1A1 FNDC7 IL4R SCN3B FBXO21 ITSN1 LRIG1 OSBPL11 MMP13 PLEKHG5 AP1B1 IRS2 ADAM15 C8G ENKUR
MRM3 PEX3 HECTD2 SELENOW CNIH4 PRXL2B RNLS FZD5 ARMC10 STX2 RUFY3 RTTN GTF2H5 BBS1 COX15 SYN3 MYO5B PLBD2 C7 LDLRAP1 SLC39A4 SLC16A14 SPARCL1 STARD3NL TMBIM4
PSMD9 ENY2 CCDC157 RTCB ECHS1 HTRA3 COX5B PSMC6 PARVA UTP15 FMO2 DDX49 KNOP1 FLRT3 CHST7 TNFRSF12A SFN DESI2 DOCK7 MED25 C5AR1 RAP1GAP PDGFA C4B SELENOS
TENM4 LRPAP1 ATP6V0A1 OS9 ARNT2 MPZL1 PAIP1 TUBB2A STK32C TUBGCP2 XRCC2 FBN1 GASK1B RCAN1 JAM2 RGS7BP ENG CABLES1 BLNK LGALS3 APOE UBTD1 NLRC3 GTF2IRD1 PTPN4
FAM216A TTC12 MS4A14 AHCYL1 TMEM63A DCHS1 GFM2 C1QB NPNT EXTL3 NINL FUS PERM1 FAT3 UFD1 FKBP5 RAB38 TRMT61A LGMN SLC16A6 FN1 LTBP3 NTRK2 TMEM219 RAB7B
SPARC EOGT DERA DDX60 CTNNAL1 ARG1 TRIM17 APH1A RETSAT MPHOSPH6 RYK GPR137 TM2D3 TIMP3 FOLR2 CFAP36 SLC13A3 FBXO10 NDFIP2 RCN3 NDUFS3 ARHGEF26 ARRB2 EFHD2 LYSET
ACAD10 CYFIP1 WFS1 CRADD RAB3IL1 TFDP1 MMP2 NPDC1 FBXW11 SRC ATOSB PRMT5 DPH2 ARMCX4 ZBTB46 PMPCA ME3 THAP12 CLIC5 LHFPL6 ADA YBEY SVEP1 LMLN HRH1
FUBP3 COL4A3 PLXNA2 SLIT1 NLGN2 CHCHD4 GPR34 APMAP IL4 UBXN1 INPP5D NIM1K ZNRF3 NTHL1 SNX13 RWDD1 CXCL16 SPOCK2 PACC1 RCC1L ALG5 NUDT6 ANK2 TM4SF19 FLRT2
SCGB1A1 UCHL5 SNRPD2 MTA1 ERBB3 RSAD1 TPCN2 EIF1B PIK3CB ETV1 ROBO2 LRRC32 LURAP1 STK38L USP46 MIMS2 GPX3 FKBP7 MED9 WASHC1 ARHGAP19 BAD LAMB1 TSEN54 CCDC17
ACCS NRAS SUCLA2 IPO13 RHOBTB1 ATP2A2 RGL1 POP5 CRBN IQCC MRPS5 DNASE1L3 VIPAS39 POSTN BRI3 PTPRA RNF150 INPPL1 PRPF40B MAP4K3 CREB3L1 ANKRD9 ANKRD50 C3AR1 SCMH1
PGAM1 CR1L CXCL1 CLDN18 EPHB4 PRICKLE1 ADCY9 EIF2S2 ZMYND19 MSR1 ARB2A BAIAP2 FAABTP LIN9 PSMD3 ZKSCAN5 ETL4 MXRA8 TPM1 MAN2C1 MAP3K10 ITPRIPL1 IMPDH1 PRDX4 EIF5A2
RARS2 PIWIL2 LHPP SOX18 CAGE1 ABCC1 OTUB1 ERMARD MED10 HTRA4 GPR146 FADS3 TMEM65 SF3B4 PDPN CNOT9 MICOS10 SNX16 GABBR2 ISM1 SLC30A5 COL5A2 DCXR SOD3 ST6GALNAC6
TULP2 ALKBH2 SPATS2 MYO1B TIGD2 HSPB1 CHAC2 BNIP3 RABGGTB PXDC1 VPS8 SMYD2 ZFPL1 GTPBP3 PRKAR1B HABP4 RTCA STX12 SLC44A1 TRIP10 TIMM17A HTATIP2 PPP3CC CUL9 SYNCRIP
TRIAP1 CCDC175 NOSTRIN GPR85 IL18BP RTN4RL1 ABCB4 SCPEP1 THG1L PCBP4 CLTC DCAKD F2RL2 PDGFRB NSMCE1 RCC2 ADAM23 PMP22 SNTG1 DBR1 AIRN MRAS P2RX3 PPIH UBE2E3
DES UBTD2 DNMBP RFC4 SNRNP35 TMEM221 POLR3H FCRLB CEBPZOS ADAMTSL5 ARHGEF17 TRPV4 PRKCI WWC1 NCALD HCCS CABYR TMEM191C RIN2 MFGE8 ZBED3 UGGT2 LRP6 CORO2A PLPP6
VCPKMT TMEM209 ITGA3 FBXO33 METRN CPEB2 KLHDC8B FMNL2 JADE3 CMC4 MID1 PSMD8 PMEPA1 SCCPDH PDSS1 TNF SPATA1 TWF1 MED16 MBNL2 SMG9 FANCE UNC13B CHDH DLG3
AS3MT CDK5R1 CD38 WWP1 TTLL1 CGRRF1 KLC3 PSMB7 VSIG8 ORC5 SMURF1 RAB34 BOLA2 TBC1D16 EPHX1 HFE ADGRE1 TMEM42 FAM219A NYNRIN PAOX IL10RB NAT9 RGS1 RHEB
CRYAB CFH TRPM4 STON1 MRPS11 ATP23 NFIC ACKR3 FNTB CALM2 BCL2L1 SLC25A26 SEL1L3 VSIG4 MTG1 SPTSSA CMTM4 BROX FGFR1 LYAR TMOD1 CD163 IFT74 AKAP1 LIAS
PAICS RRP9 PARD3 ITGB1BP1 NEK7 RBM47 MGP BZW1 MIF PAM CSNK1G3 TEAD1 ADAP2 MYDGF ITM2B CDKN2C HSPA12B P2RY6 HTT ST7L IRAK4 AP2M1 BIN1 TGIF1 NDUFB8
SLC16A9 TNIP2 GCLC MRC2 SLC38A12 CDC16 KCNK13 KCTD5 CHST1 RILPL1 RPS19BP1 ELN SELENOP PDAP1 CCDC122 PTGER4 FCGR2B ENPP2 SNX6 PARD3B RAI14 HRAS AKIRIN1 RTKN POLDIP2
BAG3 SLIT3 PTOV1 SWAP70 GDPD5 CLEC4D ESD KIF5C EML1 TMEM237 ZFAND1 ARHGAP10 GSTM2 RUMY1 MRPL37 RUNDC3A CARMIL1 CIPC MTURN THRB RFT1 CNOT11 NES LTO1 ABLIM1
TCEAL8 HARS1 KLHL6 SLC11A2 SH3BGRL3 PSMA5 DYNC2I2 CLCN5 MID1IP1 TOMT TENT5C SMARCD3 COL1A2 MIIP AHCY GPR153 ZBTB3 CGNL1 SAMD4A PTK7 RCN2 ITM2C SMIM8 CAMK2N1 SLC35D2
TIMP1 FHL3 CLCC1 HTR2B CASTOR2 PYROXD2 CD109 BEX3 H6PD ABCC3 OLFML3 SPEF2 STARD7 CDK20 CCSER1 FGF13 NOL3 LPCAT1 HERC3 TMEM37 TIMP2 UBE2R2 CCDC152 NDUFAF2 ARFGAP1
PRKAR2A HTRA1 DPH5 LAMP2 CSMD3 MANSC1 CYTH4
